Organism: Drosophila melanogaster
Source: Alliance of Genome Resources disease annotations
Evidence codes: IEA electronic annotation

Associated genes (1):
- Prestin (prestin): implicated via orthology, IEA based on SLC26A4 (Hsa)

Further genes annotated to more specific terms (20):
CAH3, Octbeta3R, Hr96, CAH1, p53, Ogg1, CG7560, spok, Cat, CatB, Dcr-1, Fkbp12, InR, spo, mys, DPCoAC, Octbeta2R, unc-104, Lgr1, Spn28Dc

Disease: goiter
A thyroid gland disease that involves an abnormal enlargement of the thyroid gland.
Identifier: DOID:12176
Synonyms: goiters; goitre
Parent terms: is a thyroid gland disease
Child terms with annotated genes: Graves' disease (19); nodular goiter (2)
